# Gallic acid TTD 00008156

Organism: Homo sapiens
Source: Enrichr library DSigDB
Set type: genes related to a drug: targets, kinase assay hits, perturbation signatures and literature links
Resource: http://tanlab.ucdenver.edu/DSigDB/DSigDBv1.0/

Genes (21):
ALDH1A1, CA1, CA12, CA14, CA2, CA4, CA6, CA9, EHMT2, GAPDH, GLS, HPGD, HSD17B10, KDM4E, MAPT, NFE2L2, POLK, SELP, TDP1, TP53, VDR
